# TSC1-TSC2 complex binding

Organism: Mus musculus
Source: Gene Ontology annotations
Aspect: molecular function
Evidence codes: IBA biological aspect of ancestor; IEA electronic annotation; ISO sequence orthology

Binding to a TSC1-TSC2 complex.

Genes annotated directly (2):
- Tbc1d7 (TBC1 domain family, member 7): enables, IBA
- Wdr45b (WD repeat domain 45B): enables, IEA; ISO

Identifier: GO:0062078
Synonyms: tuberin sclerosis complex binding; tuberin-hamartin complex binding
Parent terms: is a protein-containing complex binding
